Organism: Homo sapiens
Source: Enrichr library Rummagene transcription factors
Set type: gene sets mined from supplementary tables of open-access papers
Resource: https://rummagene.com/

Genes (103):
- ADAMTS1 (ADAM metallopeptidase with thrombospondin type 1 motif 1)
- AKAP9 (A-kinase anchoring protein 9)
- ANO6 (anoctamin 6)
- AP2M1 (adaptor related protein complex 2 subunit mu 1)
- AP3B1 (adaptor related protein complex 3 subunit beta 1)
- ATE1 (arginyltransferase 1)
- ATP1B1 (ATPase Na+/K+ transporting subunit beta 1)
- BAG5 (BAG cochaperone 5)
- BCKDK (branched chain keto acid dehydrogenase kinase)
- BRD2 (bromodomain containing 2)
- CD86 (CD86 molecule)
- CEP68 (centrosomal protein 68)
- COL6A1 (collagen type VI alpha 1 chain)
- COLGALT1 (collagen beta(1-O)galactosyltransferase 1)
- CRTC3 (CREB regulated transcription coactivator 3)
- CSNK2B (casein kinase 2 beta)
- CUL2 (cullin 2)
- DCAKD (dephospho-CoA kinase domain containing)
- DCTPP1 (dCTP pyrophosphatase 1)
- DHODH (dihydroorotate dehydrogenase (quinone))
- DPY19L1 (dpy-19 like C-mannosyltransferase 1)
- ECSIT (ECSIT signaling integrator)
- ENTPD5 (ectonucleoside triphosphate diphosphohydrolase 5)
- ERO1B (endoplasmic reticulum oxidoreductase 1 beta)
- ERP44 (endoplasmic reticulum protein 44)
- ETFA (electron transfer flavoprotein subunit alpha)
- EXOSC2 (exosome component 2)
- EXOSC5 (exosome component 5)
- FAM162A (family with sequence similarity 162 member A)
- FAR2 (fatty acyl-CoA reductase 2)
- FBN1 (fibrillin 1)
- FCRL3 (Fc receptor like 3)
- FCRL5 (Fc receptor like 5)
- G3BP1 (G3BP stress granule assembly factor 1)
- GCC1 (GRIP and coiled-coil domain containing 1)
- GDF15 (growth differentiation factor 15)
- GOLGA7 (golgin A7)
- GOLGB1 (golgin B1)
- GPX1 (glutathione peroxidase 1)
- HMOX1 (heme oxygenase 1)
- ICAM1 (intercellular adhesion molecule 1)
- ICAM5 (intercellular adhesion molecule 5)
- IMPDH2 (inosine monophosphate dehydrogenase 2)
- ITGB5 (integrin subunit beta 5)
- JAK2 (Janus kinase 2)
- KPNA1 (karyopherin subunit alpha 1)
- LMAN2 (lectin, mannose binding 2)
- LOX (lysyl oxidase)
- MARK2 (microtubule affinity regulating kinase 2)
- MARK3 (microtubule affinity regulating kinase 3)
- MIB1 (MIB E3 ubiquitin protein ligase 1)
- MYLK (myosin light chain kinase)
- NARS2 (asparaginyl-tRNA synthetase 2, mitochondrial)
- NDFIP2 (Nedd4 family interacting protein 2)
- NEU1 (neuraminidase 1)
- NGDN (neuroguidin)
- NINL (ninein like)
- NPC2 (NPC intracellular cholesterol transporter 2)
- NUP62 (nucleoporin 62)
- OAS1 (2'-5'-oligoadenylate synthetase 1)
- OS9 (OS9 endoplasmic reticulum lectin)
- PABPC4 (poly(A) binding protein cytoplasmic 4)
- PARP14 (poly(ADP-ribose) polymerase family member 14)
- PARP9 (poly(ADP-ribose) polymerase family member 9)
- PCSK6 (proprotein convertase subtilisin/kexin type 6)
- PDE4DIP (phosphodiesterase 4D interacting protein)
- PDIA5 (protein disulfide isomerase family A member 5)
- PIGZ (phosphatidylinositol glycan anchor biosynthesis class Z (Gwada blood group))
- PLD3 (phospholipase D family member 3)
- PLOD2 (procollagen-lysine,2-oxoglutarate 5-dioxygenase 2)
- PMPCA (peptidase, mitochondrial processing subunit alpha)
- POR (cytochrome p450 oxidoreductase)
- PPIL3 (peptidylprolyl isomerase like 3)
- PPT1 (palmitoyl-protein thioesterase 1)
- PRIM1 (DNA primase subunit 1)
- PRKAR2B (protein kinase cAMP-dependent type II regulatory subunit beta)
- PTBP2 (polypyrimidine tract binding protein 2)
- PTGS1 (prostaglandin-endoperoxide synthase 1)
- PUSL1 (pseudouridine synthase like 1)
- QSOX2 (quiescin sulfhydryl oxidase 2)
- RAB14 (RAB14, member RAS oncogene family)
- RBM28 (RNA binding motif protein 28)
- SBNO1 (strawberry notch homolog 1)
- SCAP (SREBF chaperone)
- SELENOS (selenoprotein S)
- SERPINA1 (serpin family A member 1)
- SIRT5 (sirtuin 5)
- SLC51A (solute carrier family 51 member A)
- SNIP1 (Smad nuclear interacting protein 1)
- SRP19 (signal recognition particle 19)
- STOM (stomatin)
- STOML2 (stomatin like 2)
- SUN2 (Sad1 and UNC84 domain containing 2)
- TARS2 (threonyl-tRNA synthetase 2, mitochondrial)
- TBCA (tubulin folding cofactor A)
- TBKBP1 (TBK1 binding protein 1)
- TFRC (transferrin receptor)
- TIMM29 (translocase of inner mitochondrial membrane 29)
- TLE1 (TLE family member 1, transcriptional corepressor)
- TLR9 (toll like receptor 9)
- TRIM59 (tripartite motif containing 59)
- WFS1 (wolframin ER transmembrane glycoprotein)
- ZDHHC5 (zDHHC palmitoyltransferase 5)

Gene list: PMC9235320-mmc2.xlsx-TableS12 MR-PheWAS-results-Supplementary Table 12A The Phenome-Wide Mendelian Randomization Results For The 6 Prioritised Protein Targets NR3C2
Study: PMC9235320
